# autophagosome assembly (GO:0000045)

Organism: Caenorhabditis elegans
Source: WormEnrichr library GO Biological Process 2018
Set type: genes annotated to a Gene Ontology biological process

Genes (25):
atg-13, atg-16.1, atg-16.2, atg-18, atg-2, atg-3, atg-4.1, atg-5, atg-7, atg-9, bec-1, emc-6, epg-6, epg-7, epg-8, epg-9, lgg-1, lgg-2, lgg-3, rab-1, trpp-8, ubxn-2, unc-51, vps-34, Y105C5A.24
